PF-670462
Homo sapiens, Probes & Drugs

Targets (8):
- CSNK1D (casein kinase 1 delta): biochemical pActivity 8.11
- CSNK1E (casein kinase 1 epsilon): inhibitor; biochemical pActivity 8.11; cellular pActivity 8.11
- EGFR (epidermal growth factor receptor): inhibitor; biochemical pActivity 6.82
- KCNH2 (potassium voltage-gated channel subfamily H member 2): biochemical pActivity 4.56
- MAPK11 (mitogen-activated protein kinase 11): biochemical pActivity 7.41
- MAPK12 (mitogen-activated protein kinase 12): biochemical pActivity 7.41
- MAPK13 (mitogen-activated protein kinase 13): biochemical pActivity 7.41
- MAPK14 (mitogen-activated protein kinase 14): biochemical pActivity 7.41
